Organism: Caenorhabditis elegans
Source: Alliance of Genome Resources curated wild-type expression

Genes expressed here (4):
- ceh-37 (Homeobox domain-containing protein;Homeobox protein ceh-37): (Nematoda Life Stage, in situ reporter) PMID:26024448
- egl-18 (Putative transcription factor egl-18): (Nematoda Life Stage, in situ reporter) PMID:11532911
- elt-6 (Transcription factor elt-6): (Nematoda Life Stage, in situ reporter) PMID:11532911
- hlh-2 (Helix-loop-helix protein hlh-2): (Nematoda Life Stage, immunohistochemistry) PMID:9187144

Structure: ABarpaaa
embryonic cell
Identifier: WBbt:0006398
Parent terms: is a embryonic cell
